Organism: Homo sapiens
Source: Gene Ontology annotations
Aspect: biological process
Evidence codes: IEA electronic annotation; ISS sequence or structural similarity; NAS non-traceable author statement

Genes annotated directly (6):
- MAML1 (mastermind like transcriptional coactivator 1): involved in, ISS
- NOTCH1 (notch receptor 1): involved in, IEA
- GATA6 (GATA binding protein 6): involved in, NAS PMID:26786210
- NKX2-5 (NK2 homeobox 5): involved in, ISS; IEA
- NOTCH2 (notch receptor 2): involved in, NAS PMID:26786210
- GATA4 (GATA binding protein 4): involved in, NAS PMID:26786210

Further genes annotated to more specific terms (2):
BMPR1A TBX5

GO term: atrioventricular node development
The process whose specific outcome is the progression of the atrioventricular (AV) node over time, from its formation to the mature structure. The AV node is part of the cardiac conduction system that controls the timing of ventricle contraction by receiving electrical signals from the sinoatrial (SA) node and relaying them to the His-Purkinje system.
Identifier: GO:0003162
Synonyms: AV node development
Parent terms: is a cardiac muscle tissue development; part of cardiac conduction system development
Child terms with annotated genes: atrioventricular node cell differentiation (3)
